Gene list: BIOCARTA_MEF2D_PATHWAY
Species: Homo sapiens
Database: MSigDB 2026.2.Hs, BioCarta pathways
Description: Role of MEF2D in T-cell Apoptosis. Mef2 pathway.

Members (18):
CAPNS2 PRKCA PPP3CB EP300 PRKCB CALM1 HDAC1 NFATC2 MEF2D CAPNS1 CAPN2 CABIN1 HDAC2 NFATC1 CALM2 PPP3CA PPP3CC CALM3
